Organism: Homo sapiens
Source: Harmonizome dataset Pathway Commons Protein-Protein Interactions
Set type: interacting protein
Association: protein-protein associations from low-throughput or high-throughput protein-protein interaction data
Measurement: association by data aggregation

Genes (5):
- ELAVL1 (ELAV like RNA binding protein 1)
- HNF4A (hepatocyte nuclear factor 4 alpha)
- RGR (retinal G protein coupled receptor)
- RHO (rhodopsin)
- RLBP1 (retinaldehyde binding protein 1)

Gene set: RDH5
retinol dehydrogenase 5 (11-cis/9-cis). This gene encodes an enzyme belonging to the short-chain dehydrogenases/reductases (SDR) family. This retinol dehydrogenase functions to catalyze the final step in the biosynthesis of 11-cis retinaldehyde, which is the universal chromophore of visual pigments. Mutations in this gene cause autosomal recessive fundus albipunctatus, a rare form of night blindness that is characterized by a delay in the regeneration of cone and rod photopigments. Alternative splicing results in multiple transcript variants. Read-through transcription also exists between this gene and the neighboring upstream BLOC1S1 (biogenesis of lysosomal organelles complex-1, subunit 1) gene. [provided by RefSeq, Dec 2010] (NCBI Entrez Gene Database, 5959)
Link: http://www.ncbi.nlm.nih.gov/gene/5959
